Cardiofaciocutaneous syndrome
Homo sapiens, Enrichr library Rare Diseases AutoRIF Gene Lists

Set type: genes associated with a disease
Resource: https://amp.pharm.mssm.edu/geneshot/

Genes (51):
- A2ML1 (alpha-2-macroglobulin like 1)
- APTX (aprataxin)
- BRAF (B-Raf proto-oncogene, serine/threonine kinase)
- CASK (calcium/calmodulin dependent serine protein kinase)
- CBL (Cbl proto-oncogene)
- CHAT (choline O-acetyltransferase)
- COQ2 (coenzyme Q2, polyprenyltransferase)
- COQ8A (coenzyme Q8A)
- DAO (D-amino acid oxidase)
- ETFDH (electron transfer flavoprotein dehydrogenase)
- FAU (FAU ubiquitin like and ribosomal protein S30 fusion)
- FGFR3 (fibroblast growth factor receptor 3)
- GFAP (glial fibrillary acidic protein)
- GLDC (glycine decarboxylase)
- HP (haptoglobin)
- HRAS (HRas proto-oncogene, GTPase)
- ITCH (itchy E3 ubiquitin protein ligase)
- JAKMIP1 (janus kinase and microtubule interacting protein 1)
- KDM5C (lysine demethylase 5C)
- KMT2D (lysine methyltransferase 2D)
- KRAS (KRas proto-oncogene, GTPase)
- MAK (male germ cell associated kinase)
- MAP2K1 (mitogen-activated protein kinase kinase 1)
- MAP2K2 (mitogen-activated protein kinase kinase 2)
- MARCO (macrophage receptor with collagenous structure)
- MECP2 (methyl-CpG binding protein 2)
- MKKS (MKKS centrosomal shuttling protein)
- MTOR (mechanistic target of rapamycin kinase)
- NF1 (neurofibromin 1)
- NRAS (NRAS proto-oncogene, GTPase)
- OLIG2 (oligodendrocyte transcription factor 2)
- PDSS1 (decaprenyl diphosphate synthase subunit 1)
- PDSS2 (decaprenyl diphosphate synthase subunit 2)
- POGZ (pogo transposable element derived with ZNF domain)
- POMC (proopiomelanocortin)
- PTPN11 (protein tyrosine phosphatase non-receptor type 11)
- RAF1 (Raf-1 proto-oncogene, serine/threonine kinase)
- RAI1 (retinoic acid induced 1)
- RIOX2 (ribosomal oxygenase 2)
- RIT1 (Ras like without CAAX 1)
- SACS (sacsin molecular chaperone)
- SHOC2 (SHOC2 leucine rich repeat scaffold protein)
- SLC26A2 (solute carrier family 26 member 2)
- SMAD1 (SMAD family member 1)
- SMAD2 (SMAD family member 2)
- SMS (spermine synthase)
- SOS1 (SOS Ras/Rac guanine nucleotide exchange factor 1)
- SPRED1 (sprouty related EVH1 domain containing 1)
- SPRY1 (sprouty RTK signaling antagonist 1)
- TP63 (tumor protein p63)
- ZEB2 (zinc finger E-box binding homeobox 2)
